Organism: Saccharomyces cerevisiae S288C
Source: Alliance of Genome Resources disease annotations
Evidence codes: IEA electronic annotation; IMP mutant phenotype; ISS sequence or structural similarity

Associated genes (1):
- MAS1 (mitochondrial processing peptidase): implicated, IMP PMID:29576218; ISS based on PMPCB (Hsa) PMID:29576218 | implicated via orthology, IEA based on PMPCB (Hsa)

Disease: multiple mitochondrial dysfunctions syndrome 6
A multiple mitochondrial dysfunctions syndrome that is characterized by hypotonia, inability to walk, poor speech, intellectual disability, and motor abnormalities, such as ataxia, dystonia, and spasticity with onset in early childhood and has material basis in autosomal recessive homozygous or compound heterozygous mutation in the PMPCB gene on chromosome 7q22.
Identifier: DOID:0070332
Synonyms: MMDS6; PMPCB-related condition; PMPCB-related mitochondrial disorder
Parent terms: is a autosomal recessive disease; is a multiple mitochondrial dysfunctions syndrome
